Organism: Homo sapiens
Source: Harmonizome dataset HMDB Metabolites of Enzymes
Set type: metabolite
Association: protein-metabolite associations by manual literature curation
Measurement: association by literature curation

Genes (62):
CD1A, LBP, ASAH1, ACER1, CD1D, ACER2, CERS1, GBA2, ENPP7, PIGQ, B4GALT6, PIGH, PIGO, B3GALT5, CERS5, PIGP, GLTP, KLRB1, PIGU, PIGT, PIGV, CD1B, CERT1, SMPD4, PIGC,
PIGM, SMPD1, LCT, PIGW, CD1C, SMPD3, GPAA1, PIGZ, PLEKHA8P1, PIGK, NPC2, PRKAA1, GLTPD2, PIGB, UGCG, PIGG, PIGX, CPTP, ABCA7, GBGT1, PIGS, B3GNT5, RDH10, GALC, PIGY,
SMPD2, GBA1, GLB1, PIGL, GM2A, ASAH2B, PIGN, PIGA, ASAH2, CD1E, PLEKHA8, PIGF

Set: Glucosylceramide (d18:1/20:0)
Link: http://www.hmdb.ca/metabolites/HMDB04973
